Gene class: Elevated expression in Renal collecting duct intercalated cells (cell type) (part 1 of 2)
Species: Homo sapiens
Database: Human Protein Atlas

Genes (734):
- A1BG: (cell type enhanced, 3.0 nCPM)
- A4GALT: (cell type enhanced, 21.8 nCPM)
- ABCA5: (cell type enhanced, 494.4 nCPM)
- ABCC1: (cell type enhanced, 104.3 nCPM)
- ABCC4 (ATP binding cassette subfamily C member 4 (PEL blood group)): (cell type enhanced, 1141.0 nCPM)
- ABO: (cell type enhanced, 88.6 nCPM)
- ABR: (cell type enhanced, 115.2 nCPM)
- AC011043.1: (cell type enhanced, 10.7 nCPM)
- ACACA: (cell type enhanced, 211.1 nCPM)
- ACADL: (cell type enhanced, 94.7 nCPM)
- ACOT4: (cell type enhanced, 2.0 nCPM)
- ACTN4: (cell type enhanced, 238.3 nCPM)
- ACTR3C: (cell type enhanced, 169.8 nCPM)
- ADAMTS13: (cell type enhanced, 6.8 nCPM)
- ADAMTS18 (ADAM metallopeptidase with thrombospondin type 1 motif 18): (cell type enhanced, 62.7 nCPM)
- ADAMTSL3: (cell type enhanced, 254.6 nCPM)
- ADGRF1: (cell type enhanced, 696.2 nCPM)
- ADGRF5: (cell type enhanced, 1673.4 nCPM)
- ADGRL1: (cell type enhanced, 21.0 nCPM)
- ADHFE1: (cell type enhanced, 35.3 nCPM)
- ADIPOR2: (cell type enhanced, 267.4 nCPM)
- ADTRP (androgen dependent TFPI regulating protein): (cell type enhanced, 208.6 nCPM)
- AGAP4: (cell type enhanced, 32.6 nCPM)
- AGAP5: (cell type enhanced, 13.2 nCPM)
- AGAP6: (cell type enhanced, 34.3 nCPM)
- AGPAT5: (cell type enhanced, 52.2 nCPM)
- AGRN: (cell type enhanced, 28.3 nCPM)
- AHCYL2: (cell type enhanced, 822.2 nCPM)
- AKT3: (cell type enhanced, 364.9 nCPM)
- AL354822.1: (cell type enhanced, 7.7 nCPM)
- ALKBH6 (alkB homolog 6, nucleotide demethylase): (cell type enhanced, 4.4 nCPM)
- AMFR: (cell type enhanced, 237.0 nCPM)
- AMOTL2: (cell type enhanced, 21.2 nCPM)
- ANAPC10: (cell type enhanced, 78.5 nCPM)
- ANKDD1B: (cell type enhanced, 59.2 nCPM)
- ANKRD22: (cell type enhanced, 69.7 nCPM)
- ANKRD45: (cell type enhanced, 1.5 nCPM)
- AQP6: (group enriched, 274.8 nCPM)
- ARHGAP11B: (cell type enhanced, 2.8 nCPM)
- ARHGAP17: (cell type enhanced, 70.6 nCPM)
- ARHGAP18: (cell type enhanced, 1215.8 nCPM)
- ARHGAP27: (cell type enhanced, 21.9 nCPM)
- ARHGAP6: (cell type enhanced, 519.9 nCPM)
- ARHGEF28: (cell type enhanced, 571.9 nCPM)
- ARHGEF5: (cell type enhanced, 12.7 nCPM)
- ARL15 (ARF like GTPase 15): (cell type enhanced, 2219.9 nCPM)
- ARL17A (ARF like GTPase 17A): (cell type enhanced, 41.8 nCPM)
- ARMC7: (cell type enhanced, 60.5 nCPM)
- ARMCX5: (group enriched, 5.4 nCPM)
- ARNT2 (aryl hydrocarbon receptor nuclear translocator 2): (cell type enhanced, 202.7 nCPM)
- ARSJ: (cell type enhanced, 165.8 nCPM)
- ASAP3: (cell type enhanced, 40.7 nCPM)
- ASB9: (cell type enhanced, 28.5 nCPM)
- ASF1B: (cell type enhanced, 1.3 nCPM)
- ASXL3: (cell type enhanced, 101.9 nCPM)
- ATAT1: (cell type enhanced, 16.6 nCPM)
- ATF6B: (cell type enhanced, 21.3 nCPM)
- ATP6V0A4: (cell type enhanced, 1092.1 nCPM)
- ATP6V0D2: (cell type enhanced, 1373.2 nCPM)
- ATP6V1A: (cell type enhanced, 463.0 nCPM)
- ATP6V1B1: (cell type enhanced, 28.1 nCPM)
- ATP6V1C2: (cell type enhanced, 593.9 nCPM)
- ATP6V1G3: (cell type enhanced, 125.4 nCPM)
- B3GALNT2: (cell type enhanced, 52.1 nCPM)
- B3GALT4 (beta-1,3-galactosyltransferase 4): (cell type enhanced, 4.0 nCPM)
- B4GALNT2: (cell type enhanced, 44.4 nCPM)
- BCAP29: (cell type enhanced, 83.8 nCPM)
- BCAR1: (cell type enhanced, 38.0 nCPM)
- BCL2L14: (cell type enhanced, 26.9 nCPM)
- BDH1: (cell type enhanced, 35.4 nCPM)
- BDP1: (cell type enhanced, 219.5 nCPM)
- BFAR: (cell type enhanced, 30.9 nCPM)
- BLNK: (cell type enhanced, 180.9 nCPM)
- BMPR1B: (cell type enhanced, 729.7 nCPM)
- BORCS5: (cell type enhanced, 40.0 nCPM)
- BORCS8-MEF2B (BORCS8-MEF2B readthrough): (group enriched, 4.7 nCPM)
- BSND: (cell type enhanced, 20.7 nCPM)
- BTBD7: (cell type enhanced, 160.0 nCPM)
- C1RL (complement C1r subcomponent like): (cell type enhanced, 23.0 nCPM)
- C2 (complement C2): (cell type enhanced, 6.8 nCPM)
- C6orf47: (cell type enhanced, 3.2 nCPM)
- CA12: (cell type enhanced, 2247.5 nCPM)
- CA8: (cell type enhanced, 840.3 nCPM)
- CACFD1 (calcium channel flower domain containing 1): (cell type enhanced, 7.9 nCPM)
- CALCA: (group enriched, 48.5 nCPM)
- CALCB (calcitonin related polypeptide beta): (cell type enhanced, 68.3 nCPM)
- CALCR: (cell type enhanced, 184.4 nCPM)
- CASP8AP2: (cell type enhanced, 43.9 nCPM)
- CATSPERB: (cell type enhanced, 27.3 nCPM)
- CBY3: (cell type enhanced, 1.1 nCPM)
- CC2D1A: (cell type enhanced, 25.6 nCPM)
- CCBE1: (cell type enhanced, 165.7 nCPM)
- CCDC13: (cell type enhanced, 7.1 nCPM)
- CCDC180 (coiled-coil domain containing 180): (cell type enhanced, 21.1 nCPM)
- CCDC198: (cell type enhanced, 188.6 nCPM)
- CCDC71L: (cell type enhanced, 2.1 nCPM)
- CCNI2: (cell type enhanced, 20.9 nCPM)
- CCNJL (cyclin J like): (cell type enhanced, 102.0 nCPM)
- CCPG1 (cell cycle progression 1): (cell type enhanced, 168.4 nCPM)
- CCR6: (cell type enhanced, 1.5 nCPM)
- CDC42: (cell type enhanced, 91.4 nCPM)
- CDH16: (cell type enhanced, 111.6 nCPM)
- CDK3 (cyclin dependent kinase 3): (cell type enhanced, 6.7 nCPM)
- CDKL1 (cyclin dependent kinase like 1): (cell type enhanced, 170.0 nCPM)
- CDKL3: (cell type enhanced, 18.2 nCPM)
- CDR2: (cell type enhanced, 161.4 nCPM)
- CDYL2: (cell type enhanced, 157.0 nCPM)
- CENATAC: (cell type enhanced, 58.5 nCPM)
- CEP152: (cell type enhanced, 104.6 nCPM)
- CEP43: (cell type enhanced, 79.5 nCPM)
- CEP63: (cell type enhanced, 39.1 nCPM)
- CEP85: (cell type enhanced, 81.7 nCPM)
- CGNL1: (cell type enhanced, 655.1 nCPM)
- CHD1L: (cell type enhanced, 54.4 nCPM)
- CHL1: (cell type enhanced, 257.3 nCPM)
- CHRFAM7A: (group enriched, 4.1 nCPM)
- CHTF8 (chromosome transmission fidelity factor 8): (cell type enhanced, 24.7 nCPM)
- CLCNKA: (cell type enhanced, 123.9 nCPM)
- CLCNKB: (group enriched, 167.4 nCPM)
- CLDN12 (claudin 12): (cell type enhanced, 28.3 nCPM)
- CLDN8: (cell type enhanced, 54.0 nCPM)
- CLEC4F: (cell type enhanced, 3.6 nCPM)
- CLK2 (CDC like kinase 2): (cell type enhanced, 17.3 nCPM)
- CLNK: (cell type enhanced, 2616.1 nCPM)
- CLTRN: (cell type enhanced, 6.0 nCPM)
- CLYBL: (cell type enhanced, 325.8 nCPM)
- CMC2: (cell type enhanced, 73.3 nCPM)
- CMTM4: (cell type enhanced, 230.3 nCPM)
- CMTR2: (cell type enhanced, 22.8 nCPM)
- CNKSR3: (cell type enhanced, 150.6 nCPM)
- CNTNAP4: (cell type enhanced, 1.3 nCPM)
- CNTNAP5: (cell type enhanced, 294.9 nCPM)
- COBLL1: (cell type enhanced, 1626.8 nCPM)
- COG5: (cell type enhanced, 345.9 nCPM)
- COL24A1: (cell type enhanced, 108.4 nCPM)
- COL4A4: (cell type enhanced, 272.2 nCPM)
- COQ8A: (cell type enhanced, 31.5 nCPM)
- COX15: (cell type enhanced, 26.2 nCPM)
- CPAMD8: (cell type enhanced, 120.7 nCPM)
- CR1L: (cell type enhanced, 60.5 nCPM)
- CRELD1: (cell type enhanced, 21.4 nCPM)
- CRK: (cell type enhanced, 66.5 nCPM)
- CRLS1: (cell type enhanced, 44.7 nCPM)
- CRYBG3: (cell type enhanced, 263.3 nCPM)
- CRYL1: (cell type enhanced, 237.7 nCPM)
- CTAGE1: (group enriched, 2.2 nCPM)
- CTNND1: (cell type enhanced, 120.6 nCPM)
- CTSO (cathepsin O): (cell type enhanced, 10.2 nCPM)
- CTTN: (cell type enhanced, 115.3 nCPM)
- DCAF15: (cell type enhanced, 7.8 nCPM)
- DCAF7: (cell type enhanced, 82.6 nCPM)
- DCP1B: (cell type enhanced, 40.7 nCPM)
- DDR1 (discoidin domain receptor tyrosine kinase 1): (cell type enhanced, 51.8 nCPM)
- DDTL: (cell type enhanced, 1.4 nCPM)
- DDX51: (cell type enhanced, 9.1 nCPM)
- DDX52: (cell type enhanced, 103.1 nCPM)
- DEAF1: (cell type enhanced, 90.1 nCPM)
- DECR2: (cell type enhanced, 4.6 nCPM)
- DENND11: (cell type enhanced, 26.7 nCPM)
- DET1: (cell type enhanced, 29.1 nCPM)
- DHFR: (cell type enhanced, 455.3 nCPM)
- DHRS11: (cell type enhanced, 6.5 nCPM)
- DHRS4L2: (cell type enhanced, 10.1 nCPM)
- DIP2C: (cell type enhanced, 796.5 nCPM)
- DLG5: (cell type enhanced, 107.9 nCPM)
- DLL1: (cell type enhanced, 47.7 nCPM)
- DMRT2: (cell type enhanced, 192.7 nCPM)
- DNAJA3 (DnaJ heat shock protein family (Hsp40) member A3): (cell type enhanced, 29.8 nCPM)
- DPY19L2: (cell type enhanced, 335.1 nCPM)
- DSCAML1: (cell type enhanced, 536.1 nCPM)
- DTX2: (cell type enhanced, 36.9 nCPM)
- DUS4L (dihydrouridine synthase 4 like): (cell type enhanced, 10.5 nCPM)
- DUSP14 (dual specificity phosphatase 14): (cell type enhanced, 4.5 nCPM)
- DUSP16: (cell type enhanced, 67.9 nCPM)
- DUSP8: (cell type enhanced, 6.5 nCPM)
- EBF2 (EBF transcription factor 2): (cell type enhanced, 99.1 nCPM)
- EBP: (cell type enhanced, 8.3 nCPM)
- EDARADD: (cell type enhanced, 125.4 nCPM)
- EEFSEC: (cell type enhanced, 65.9 nCPM)
- EFHD1: (cell type enhanced, 281.7 nCPM)
- EGLN1: (cell type enhanced, 168.2 nCPM)
- EIF4E3: (cell type enhanced, 16.2 nCPM)
- ELOVL7: (cell type enhanced, 230.8 nCPM)
- ELP3: (cell type enhanced, 299.4 nCPM)
- ENAM: (cell type enhanced, 12.8 nCPM)
- ENSG00000250349: (group enriched, 55.5 nCPM)
- ENSG00000251357: (cell type enhanced, 2.6 nCPM)
- ENSG00000254692: (group enriched, 14.9 nCPM)
- ENSG00000258691: (cell type enhanced, 5.3 nCPM)
- ENSG00000258881: (cell type enhanced, 113.1 nCPM)
- ENSG00000259066: (cell type enhanced, 4.0 nCPM)
- ENSG00000259371: (group enriched, 1.0 nCPM)
- ENSG00000260272: (cell type enhanced, 3.1 nCPM)
- ENSG00000269547: (cell type enhanced, 3.2 nCPM)
- ENSG00000281039: (cell type enhanced, 37.1 nCPM)
- ENSG00000283809: (cell type enhanced, 1.6 nCPM)
- ENSG00000285330: (cell type enhanced, 3.4 nCPM)
- EPHA1: (cell type enhanced, 2.8 nCPM)
- EPS8: (cell type enhanced, 1398.5 nCPM)
- ESRRG: (cell type enhanced, 3411.9 nCPM)
- EVC: (cell type enhanced, 60.1 nCPM)
- EVC2: (cell type enhanced, 57.7 nCPM)
- EVPLL: (cell type enhanced, 1.3 nCPM)
- EXOSC4: (cell type enhanced, 1.8 nCPM)
- EXOSC7: (cell type enhanced, 180.7 nCPM)
- FAM110B: (cell type enhanced, 231.8 nCPM)
- FAM131C: (cell type enhanced, 12.5 nCPM)
- FAM13C: (cell type enhanced, 268.9 nCPM)
- FAM184B: (cell type enhanced, 174.4 nCPM)
- FAM20C: (cell type enhanced, 42.5 nCPM)
- FAM220A: (cell type enhanced, 5.1 nCPM)
- FAM24B: (cell type enhanced, 26.8 nCPM)
- FAM50B: (cell type enhanced, 1.2 nCPM)
- FAN1: (cell type enhanced, 40.5 nCPM)
- FBN3: (cell type enhanced, 85.5 nCPM)
- FBXO17 (F-box protein 17): (cell type enhanced, 62.9 nCPM)
- FGF9: (cell type enhanced, 129.5 nCPM)
- FLVCR2 (FLVCR choline and putative heme transporter 2): (cell type enhanced, 82.2 nCPM)
- FNBP1L: (cell type enhanced, 534.9 nCPM)
- FNBP4: (cell type enhanced, 141.4 nCPM)
- FNIP2: (cell type enhanced, 426.6 nCPM)
- FOXI1: (group enriched, 129.0 nCPM)
- FOXO1: (cell type enhanced, 873.1 nCPM)
- FOXP1: (cell type enhanced, 1997.8 nCPM)
- FREM1: (cell type enhanced, 515.6 nCPM)
- FRK: (cell type enhanced, 265.9 nCPM)
- FRMD7: (cell type enhanced, 6.6 nCPM)
- FYB2: (cell type enhanced, 794.9 nCPM)
- GALNT17: (cell type enhanced, 1060.3 nCPM)
- GALNT9: (cell type enhanced, 4.8 nCPM)
- GCGR: (group enriched, 38.6 nCPM)
- GCNT2: (group enriched, 196.6 nCPM)
- GLCCI1: (cell type enhanced, 468.7 nCPM)
- GLIS2: (cell type enhanced, 19.3 nCPM)
- GLIS3: (cell type enhanced, 860.4 nCPM)
- GLS2: (group enriched, 5.1 nCPM)
- GLUD2: (cell type enhanced, 2.0 nCPM)
- GMPR: (cell type enhanced, 288.3 nCPM)
- GOLGA6L4 (golgin A6 family like 4): (cell type enhanced, 10.3 nCPM)
- GOLGA6L9 (golgin A6 family like 9): (cell type enhanced, 8.2 nCPM)
- GOLGA8M: (cell type enhanced, 6.1 nCPM)
- GOLGA8N: (cell type enhanced, 13.0 nCPM)
- GP6: (cell type enhanced, 7.6 nCPM)
- GPAT3: (cell type enhanced, 731.3 nCPM)
- GPRASP1: (cell type enhanced, 13.0 nCPM)
- GPRIN3: (cell type enhanced, 183.4 nCPM)
- GRB14: (cell type enhanced, 564.6 nCPM)
- GRIP1: (cell type enhanced, 1374.8 nCPM)
- GRIP2: (cell type enhanced, 60.5 nCPM)
- GSTT2B (glutathione S-transferase theta 2B): (cell type enhanced, 3.5 nCPM)
- GTF2H2: (cell type enhanced, 35.1 nCPM)
- GTF2H2C: (cell type enhanced, 59.7 nCPM)
- GTF2IRD2: (cell type enhanced, 55.0 nCPM)
- HCAR1 (hydroxycarboxylic acid receptor 1): (cell type enhanced, 11.9 nCPM)
- HCN3: (cell type enhanced, 2.9 nCPM)
- HDAC8: (cell type enhanced, 216.3 nCPM)
- HEPACAM2: (cell type enhanced, 122.6 nCPM)
- HERC2: (cell type enhanced, 198.2 nCPM)
- HERC3: (cell type enhanced, 54.9 nCPM)
- HGD: (cell type enhanced, 123.8 nCPM)
- HHAT: (cell type enhanced, 46.5 nCPM)
- HIC2: (cell type enhanced, 36.8 nCPM)
- HMBOX1: (cell type enhanced, 419.8 nCPM)
- HNF1B: (group enriched, 195.6 nCPM)
- HNRNPA1L2: (cell type enhanced, 2.1 nCPM)
- HNRNPL (heterogeneous nuclear ribonucleoprotein L): (cell type enhanced, 49.7 nCPM)
- HOXB3: (cell type enhanced, 217.9 nCPM)
- HOXD3: (cell type enhanced, 64.7 nCPM)
- HS6ST3: (cell type enhanced, 758.3 nCPM)
- HSD11B2: (cell type enhanced, 151.5 nCPM)
- HSF1: (cell type enhanced, 45.6 nCPM)
- HTR3B (5-hydroxytryptamine receptor 3B): (cell type enhanced, 10.4 nCPM)
- HYAL4: (cell type enhanced, 49.3 nCPM)
- IBTK: (cell type enhanced, 107.8 nCPM)
- IFNE: (cell type enhanced, 1.2 nCPM)
- IFNGR2: (cell type enhanced, 86.1 nCPM)
- IFRD1: (cell type enhanced, 71.8 nCPM)
- IL17RC: (cell type enhanced, 9.9 nCPM)
- IL18: (cell type enhanced, 638.3 nCPM)
- IL27RA: (cell type enhanced, 3.8 nCPM)
- INO80D: (cell type enhanced, 138.6 nCPM)
- INPP4A: (cell type enhanced, 332.3 nCPM)
- INPP5J: (cell type enhanced, 45.8 nCPM)
- INSRR: (cell type enhanced, 37.0 nCPM)
- INSYN1: (cell type enhanced, 12.0 nCPM)
- INTS3: (cell type enhanced, 50.6 nCPM)
- IPCEF1: (cell type enhanced, 345.5 nCPM)
- IQANK1: (cell type enhanced, 10.3 nCPM)
- IRF6: (cell type enhanced, 25.7 nCPM)
- IRS1: (cell type enhanced, 137.8 nCPM)
- ITCH: (cell type enhanced, 194.8 nCPM)
- ITGA6: (cell type enhanced, 1667.9 nCPM)
- ITIH5: (cell type enhanced, 209.5 nCPM)
- ITPK1 (inositol-tetrakisphosphate 1-kinase): (cell type enhanced, 126.5 nCPM)
- ITPR2: (cell type enhanced, 1406.5 nCPM)
- JADE1: (cell type enhanced, 426.4 nCPM)
- KANSL1: (cell type enhanced, 509.4 nCPM)
- KAT6B: (cell type enhanced, 198.7 nCPM)
- KBTBD12: (cell type enhanced, 165.3 nCPM)
- KCNC3: (cell type enhanced, 50.1 nCPM)
- KCNC4: (cell type enhanced, 92.5 nCPM)
- KCNG3: (cell type enhanced, 56.5 nCPM)
- KCNJ3 (potassium inwardly rectifying channel subfamily J member 3): (cell type enhanced, 328.1 nCPM)
- KCTD11: (cell type enhanced, 1.0 nCPM)
- KIF12 (kinesin family member 12): (cell type enhanced, 73.2 nCPM)
- KIT: (cell type enhanced, 569.2 nCPM)
- KLF13: (cell type enhanced, 66.6 nCPM)
- KRIT1: (group enriched, 106.9 nCPM)
- L3MBTL1: (cell type enhanced, 23.4 nCPM)
- LAMB1: (cell type enhanced, 250.5 nCPM)
- LAMB4 (laminin subunit beta 4): (cell type enhanced, 19.1 nCPM)
- LAT: (cell type enhanced, 4.7 nCPM)
- LEF1: (cell type enhanced, 255.8 nCPM)
- LENG8: (cell type enhanced, 106.0 nCPM)
- LENG9: (cell type enhanced, 3.2 nCPM)
- LGR4 (leucine rich repeat containing G protein-coupled receptor 4): (cell type enhanced, 992.3 nCPM)
- LIN7A (lin-7 cell polarity scaffold A): (cell type enhanced, 253.2 nCPM)
- LINC02210-CRHR1: (group enriched, 19.0 nCPM)
- LINGO1: (cell type enhanced, 239.2 nCPM)
- LINGO4: (cell type enhanced, 1.6 nCPM)
- LMO7: (cell type enhanced, 884.1 nCPM)
- LONRF1: (cell type enhanced, 48.5 nCPM)
- LRCH4: (cell type enhanced, 18.2 nCPM)
- LRMDA: (cell type enhanced, 2042.8 nCPM)
- LRP11 (LDL receptor related protein 11): (cell type enhanced, 49.6 nCPM)
- LRP6: (cell type enhanced, 126.9 nCPM)
- LRRC37A2: (cell type enhanced, 32.5 nCPM)
- LRRC37A3: (cell type enhanced, 120.3 nCPM)
- LRRC57: (cell type enhanced, 8.2 nCPM)
- LRRC61: (cell type enhanced, 11.8 nCPM)
- LRRD1 (leucine rich repeats and death domain containing 1): (cell type enhanced, 2.2 nCPM)
- LRRN2 (leucine rich repeat neuronal 2): (cell type enhanced, 64.6 nCPM)
- LSM14A: (cell type enhanced, 159.1 nCPM)
- LTB4R: (cell type enhanced, 4.9 nCPM)
- M1AP: (cell type enhanced, 21.3 nCPM)
- MAB21L3: (cell type enhanced, 24.8 nCPM)
- MAD1L1: (cell type enhanced, 68.7 nCPM)
- MAGI1: (cell type enhanced, 8162.6 nCPM)
- MAGI3: (cell type enhanced, 1059.8 nCPM)
- MAML1: (cell type enhanced, 31.5 nCPM)
- MAN1C1: (cell type enhanced, 250.5 nCPM)
- MARCOL (MARCO like): (cell type enhanced, 4.2 nCPM)
- MARF1: (cell type enhanced, 37.7 nCPM)
- MARVELD2: (cell type enhanced, 31.6 nCPM)
- MBOAT1: (cell type enhanced, 179.6 nCPM)
- MC1R: (cell type enhanced, 9.4 nCPM)
- MCCD1: (cell type enhanced, 1.4 nCPM)
- MCM8 (minichromosome maintenance 8 homologous recombination repair factor): (cell type enhanced, 14.5 nCPM)
- MCRIP1: (cell type enhanced, 17.9 nCPM)
- MDC1: (cell type enhanced, 19.5 nCPM)
- MECOM: (cell type enhanced, 2595.9 nCPM)
- MED18: (cell type enhanced, 2.2 nCPM)
- MED20: (cell type enhanced, 4.8 nCPM)
- MED22: (cell type enhanced, 4.9 nCPM)
- METRNL: (cell type enhanced, 22.3 nCPM)
- METTL9: (cell type enhanced, 43.1 nCPM)
- MFHAS1: (cell type enhanced, 125.4 nCPM)
- MIEF2: (cell type enhanced, 6.5 nCPM)
- MLLT6: (cell type enhanced, 105.8 nCPM)
